microRNA: mmu-miR-219a-5p
Species: Mus musculus
Database: DIANA-TarBase v9

Targets supported by HITS-CLIP (1):
- Dicer1 (dicer 1, ribonuclease type III)
